distal arthrogryposis type 5D
Mus musculus, Alliance of Genome Resources disease annotations

A distal arthrogryposis characterized by severe camptodactyly of the hands, mild camptodactyly of the toes, extension contractures of the knee, and distinctive facial features that has material basis in homozygous or compound heterozygous mutation in the ECEL1 gene on chromosome 2q37.1.

Identifier: DOID:0111594
Synonyms: DA5D; distal arthrogryposis type 5 without ophthalmoparesis; distal arthrogryposis type 5 without ophthalmoplegia; ECEL1-related condition
Parent terms: is a distal arthrogryposis; is a autosomal recessive disease
Evidence codes: IEA electronic annotation

Associated genes (1):
- Ecel1 (endothelin converting enzyme-like 1): implicated via orthology, IEA based on ECEL1 (Hsa)
